# Homoveratrylamine

Organism: Homo sapiens
Source: Probes & Drugs

Targets (14):
- HTR5A (5-hydroxytryptamine receptor 5A): biochemical pActivity 5.36
- HTR3B (5-hydroxytryptamine receptor 3B): biochemical pActivity 5.36
- HTR2B (5-hydroxytryptamine receptor 2B): biochemical pActivity 5.36
- HTR6 (5-hydroxytryptamine receptor 6): biochemical pActivity 5.36
- HTR7 (5-hydroxytryptamine receptor 7): biochemical pActivity 5.36
- HTR5BP (5-hydroxytryptamine receptor 5B, pseudogene): biochemical pActivity 5.36
- HTR2A (5-hydroxytryptamine receptor 2A): biochemical pActivity 5.36
- HTR3A (5-hydroxytryptamine receptor 3A): biochemical pActivity 5.36
- HTR1B (5-hydroxytryptamine receptor 1B): biochemical pActivity 5.36
- HTR1D (5-hydroxytryptamine receptor 1D): biochemical pActivity 5.36
- HTR2C (5-hydroxytryptamine receptor 2C): biochemical pActivity 5.36
- HTR4 (5-hydroxytryptamine receptor 4): biochemical pActivity 5.36
- HTR1F (5-hydroxytryptamine receptor 1F): biochemical pActivity 5.36
- HTR1A (5-hydroxytryptamine receptor 1A): biochemical pActivity 5.36
